Organism: Homo sapiens
Source: Enrichr library Orphanet Augmented 2021
Set type: genes associated with a disease
Resource: http://www.orphadata.org/

Genes (101):
RHOD, FTLP14, CWH43, TMC4, TACSTD2, C1orf210, EPN3, GJB3, MARVELD2, PLA2G4F, STAP2, ESRP1, DSP, ATP2C2, CHMP4C, PKP3, GJB4, CRB3, PROM2, PPL, GRHL3, GRB7, POF1B, KDF1, ALDH3B2,
MPZL2, RAB25, CDS1, SACK1B, CLDN7, LAD1, VWA2, SERPINB5, CLDN3, SACK1F, CDC50B, ELF3, IL20RA, MARVELD3, MAB21L4, ANO1, EPCAM, OVOL2, IRF6, SCNN1A, MAL2, S100A14, GRHL2, MST1R, BICDL2,
ARHGEF5, CDC42BPG, AGR2, RAB17, SOWAHB, ITGB6, NECTIN4, CLDN4, CGN, TMEM61, ERBB3, SPINT1, ARHGEF35, FXYD3, SCNN1B, CBLC, MYH14, FAM110C, PRR15L, EHF, MYO5B, KRT19, TMPRSS2, ARHGEF16, TRIM29,
PRSS22, SLC52A3, C1orf116, F11R, CDH1, CD164L2, SPINT2, RBBP8NL, C6orf132, PRSS8, UGT1A6, B3GNT3, KRT6A, PRRG2, LAMC2, PCDH1, C11orf52, FUT3, AP1M2, TSPAN1, ST14, CDH3, OVOL1, BSPRY, ESRP2,
TMEM125

Gene list: Autosomal dominant popliteal pterygium syndrome ORPHA:1300
